HDAC-IN-40
Homo sapiens, Probes & Drugs

Targets (11):
- HDAC4 (histone deacetylase 4): biochemical pActivity 4.31
- HDAC6 (histone deacetylase 6): biochemical pActivity 7.52
- HDAC1 (histone deacetylase 1): cellular pActivity 6.22
- HDAC9 (histone deacetylase 9): cellular pActivity 6.22
- HDAC5 (histone deacetylase 5): cellular pActivity 6.22
- HDAC8 (histone deacetylase 8): biochemical pActivity 5.25
- HDAC7 (histone deacetylase 7): cellular pActivity 6.22
- HDAC11 (histone deacetylase 11): cellular pActivity 6.22
- HDAC2 (histone deacetylase 2): biochemical pActivity 7.22
- HDAC3 (histone deacetylase 3): cellular pActivity 6.22
- HDAC10 (histone deacetylase 10): cellular pActivity 6.22
